# Environment-Related Malignant Neoplasm

Organism: Homo sapiens
Source: DisGeNET, all sources
Class: Neoplastic Process

Score below 0.1, mostly text-mined (6):
NAT1 BRCA1 BRCA2 GSTM1 GSTT1 SULT1A1

UMLS: C0920506
